intrinsic apoptotic signaling pathway by p53 class mediator (GO:0072332)
Homo sapiens, miEAA, GO Annotations indirect mature

microRNAs (502):
hsa-let-7a-5p, hsa-let-7b-5p, hsa-let-7c-5p, hsa-let-7d-5p, hsa-let-7e-5p, hsa-let-7f-2-3p, hsa-let-7f-5p, hsa-let-7g-5p, hsa-let-7i-5p, hsa-miR-1-3p, hsa-miR-100-3p, hsa-miR-101-5p, hsa-miR-106a-5p, hsa-miR-106b-5p, hsa-miR-10b-5p, hsa-miR-1185-1-3p, hsa-miR-1185-2-3p, hsa-miR-1207-5p, hsa-miR-1224-3p, hsa-miR-1224-5p, hsa-miR-1225-3p, hsa-miR-1228-3p, hsa-miR-1229-3p, hsa-miR-122b-5p, hsa-miR-1233-3p,
hsa-miR-1233-5p, hsa-miR-124-3p, hsa-miR-1244, hsa-miR-1246, hsa-miR-1247-3p, hsa-miR-1249-5p, hsa-miR-1251-3p, hsa-miR-1255b-2-3p, hsa-miR-1257, hsa-miR-125a-5p, hsa-miR-125b-1-3p, hsa-miR-125b-5p, hsa-miR-1264, hsa-miR-1273h-5p, hsa-miR-1276, hsa-miR-1277-5p, hsa-miR-128-3p, hsa-miR-1284, hsa-miR-1285-3p, hsa-miR-1294, hsa-miR-1295b-3p, hsa-miR-1296-3p, hsa-miR-1297, hsa-miR-1298-5p, hsa-miR-1301-3p,
hsa-miR-1304-5p, hsa-miR-1306-5p, hsa-miR-130a-3p, hsa-miR-130b-3p, hsa-miR-130b-5p, hsa-miR-136-5p, hsa-miR-138-5p, hsa-miR-142-5p, hsa-miR-143-3p, hsa-miR-144-3p, hsa-miR-146a-5p, hsa-miR-146b-5p, hsa-miR-149-3p, hsa-miR-150-3p, hsa-miR-150-5p, hsa-miR-151a-5p, hsa-miR-1537-3p, hsa-miR-155-3p, hsa-miR-15a-5p, hsa-miR-15b-3p, hsa-miR-15b-5p, hsa-miR-16-1-3p, hsa-miR-16-5p, hsa-miR-17-3p, hsa-miR-17-5p,
hsa-miR-181a-5p, hsa-miR-181b-5p, hsa-miR-181c-5p, hsa-miR-181d-5p, hsa-miR-1827, hsa-miR-183-5p, hsa-miR-185-5p, hsa-miR-186-5p, hsa-miR-18a-3p, hsa-miR-18a-5p, hsa-miR-18b-5p, hsa-miR-1909-3p, hsa-miR-190a-3p, hsa-miR-1910-3p, hsa-miR-1915-3p, hsa-miR-192-5p, hsa-miR-193a-3p, hsa-miR-193b-3p, hsa-miR-193b-5p, hsa-miR-194-3p, hsa-miR-197-3p, hsa-miR-1972, hsa-miR-199a-3p, hsa-miR-19a-3p, hsa-miR-19b-3p,
hsa-miR-200a-3p, hsa-miR-200b-3p, hsa-miR-200c-3p, hsa-miR-202-3p, hsa-miR-203a-3p, hsa-miR-205-5p, hsa-miR-208a-3p, hsa-miR-208b-3p, hsa-miR-20a-5p, hsa-miR-20b-5p, hsa-miR-21-5p, hsa-miR-2110, hsa-miR-2115-5p, hsa-miR-2116-5p, hsa-miR-214-3p, hsa-miR-214-5p, hsa-miR-215-5p, hsa-miR-216a-3p, hsa-miR-216b-5p, hsa-miR-217-5p, hsa-miR-22-5p, hsa-miR-221-3p, hsa-miR-222-3p, hsa-miR-223-3p, hsa-miR-223-5p,
hsa-miR-224-3p, hsa-miR-2276-5p, hsa-miR-23a-3p, hsa-miR-24-3p, hsa-miR-2467-3p, hsa-miR-2467-5p, hsa-miR-25-3p, hsa-miR-2682-5p, hsa-miR-26a-1-3p, hsa-miR-26a-5p, hsa-miR-26b-5p, hsa-miR-27a-3p, hsa-miR-27b-3p, hsa-miR-28-3p, hsa-miR-28-5p, hsa-miR-297, hsa-miR-29a-3p, hsa-miR-29a-5p, hsa-miR-29b-3p, hsa-miR-29c-3p, hsa-miR-300, hsa-miR-301a-3p, hsa-miR-301b-3p, hsa-miR-3065-5p, hsa-miR-30a-5p,
hsa-miR-30b-3p, hsa-miR-30b-5p, hsa-miR-30c-1-3p, hsa-miR-30c-2-3p, hsa-miR-30c-5p, hsa-miR-30d-5p, hsa-miR-30e-5p, hsa-miR-3122, hsa-miR-3129-3p, hsa-miR-3135b, hsa-miR-3141, hsa-miR-3165, hsa-miR-3169, hsa-miR-3185, hsa-miR-3186-5p, hsa-miR-3188, hsa-miR-3190-5p, hsa-miR-3192-5p, hsa-miR-320e, hsa-miR-323a-3p, hsa-miR-323b-3p, hsa-miR-324-5p, hsa-miR-330-3p, hsa-miR-331-3p, hsa-miR-331-5p,
hsa-miR-335-3p, hsa-miR-335-5p, hsa-miR-338-5p, hsa-miR-340-5p, hsa-miR-34a-5p, hsa-miR-34b-5p, hsa-miR-3529-3p, hsa-miR-3609, hsa-miR-3612, hsa-miR-3613-3p, hsa-miR-3617-5p, hsa-miR-3646, hsa-miR-3651, hsa-miR-3652, hsa-miR-3662, hsa-miR-3666, hsa-miR-3681-3p, hsa-miR-3684, hsa-miR-3688-3p, hsa-miR-3689a-3p, hsa-miR-3689b-3p, hsa-miR-3689c, hsa-miR-370-5p, hsa-miR-375-3p, hsa-miR-377-3p,
hsa-miR-379-3p, hsa-miR-380-3p, hsa-miR-3913-5p, hsa-miR-3915, hsa-miR-3918, hsa-miR-3922-5p, hsa-miR-3924, hsa-miR-3926, hsa-miR-3928-3p, hsa-miR-3943, hsa-miR-3973, hsa-miR-3975, hsa-miR-3978, hsa-miR-411-3p, hsa-miR-421, hsa-miR-4257, hsa-miR-4271, hsa-miR-4276, hsa-miR-4282, hsa-miR-4284, hsa-miR-4286, hsa-miR-429, hsa-miR-4295, hsa-miR-4306, hsa-miR-4307,
hsa-miR-4311, hsa-miR-4316, hsa-miR-4330, hsa-miR-4430, hsa-miR-4432, hsa-miR-4434, hsa-miR-4436b-5p, hsa-miR-4446-3p, hsa-miR-4458, hsa-miR-4465, hsa-miR-4469, hsa-miR-4473, hsa-miR-448, hsa-miR-4495, hsa-miR-449c-5p, hsa-miR-4500, hsa-miR-4509, hsa-miR-450a-1-3p, hsa-miR-450b-5p, hsa-miR-4510, hsa-miR-4516, hsa-miR-4517, hsa-miR-4528, hsa-miR-4530, hsa-miR-4531,
hsa-miR-454-3p, hsa-miR-4635, hsa-miR-4644, hsa-miR-4650-5p, hsa-miR-4651, hsa-miR-4660, hsa-miR-4668-5p, hsa-miR-4671-3p, hsa-miR-4677-5p, hsa-miR-4681, hsa-miR-4682, hsa-miR-4689, hsa-miR-4694-3p, hsa-miR-4697-3p, hsa-miR-4699-3p, hsa-miR-4704-5p, hsa-miR-4714-3p, hsa-miR-4715-3p, hsa-miR-4716-5p, hsa-miR-4721, hsa-miR-4722-3p, hsa-miR-4723-5p, hsa-miR-4725-3p, hsa-miR-4728-5p, hsa-miR-4733-5p,
hsa-miR-4735-3p, hsa-miR-4736, hsa-miR-4738-3p, hsa-miR-4744, hsa-miR-4753-5p, hsa-miR-4763-3p, hsa-miR-4764-5p, hsa-miR-4766-5p, hsa-miR-4767, hsa-miR-4775, hsa-miR-4777-5p, hsa-miR-4786-5p, hsa-miR-4795-3p, hsa-miR-4795-5p, hsa-miR-4796-3p, hsa-miR-485-5p, hsa-miR-488-5p, hsa-miR-490-3p, hsa-miR-491-5p, hsa-miR-4999-3p, hsa-miR-499a-5p, hsa-miR-5003-5p, hsa-miR-500b-3p, hsa-miR-5011-5p, hsa-miR-504-5p,
hsa-miR-505-3p, hsa-miR-505-5p, hsa-miR-511-3p, hsa-miR-513b-3p, hsa-miR-516a-3p, hsa-miR-516b-3p, hsa-miR-5188, hsa-miR-518a-5p, hsa-miR-518c-3p, hsa-miR-518d-5p, hsa-miR-518e-5p, hsa-miR-518f-5p, hsa-miR-5193, hsa-miR-5196-3p, hsa-miR-5197-5p, hsa-miR-519a-5p, hsa-miR-519b-5p, hsa-miR-519c-5p, hsa-miR-519d-3p, hsa-miR-520c-5p, hsa-miR-520g-3p, hsa-miR-520h, hsa-miR-522-3p, hsa-miR-522-5p, hsa-miR-523-5p,
hsa-miR-526a-5p, hsa-miR-526b-3p, hsa-miR-526b-5p, hsa-miR-527, hsa-miR-548a-3p, hsa-miR-548ae-3p, hsa-miR-548ag, hsa-miR-548ah-3p, hsa-miR-548ah-5p, hsa-miR-548ai, hsa-miR-548aj-3p, hsa-miR-548am-3p, hsa-miR-548aq-3p, hsa-miR-548ar-3p, hsa-miR-548aw, hsa-miR-548az-3p, hsa-miR-548ba, hsa-miR-548c-3p, hsa-miR-548d-3p, hsa-miR-548e-3p, hsa-miR-548f-3p, hsa-miR-548j-3p, hsa-miR-548s, hsa-miR-548x-3p, hsa-miR-552-5p,
hsa-miR-5580-3p, hsa-miR-5582-3p, hsa-miR-5583-3p, hsa-miR-5583-5p, hsa-miR-5587-3p, hsa-miR-5590-3p, hsa-miR-5591-3p, hsa-miR-561-5p, hsa-miR-568, hsa-miR-5683, hsa-miR-5692a, hsa-miR-5693, hsa-miR-5697, hsa-miR-5698, hsa-miR-570-3p, hsa-miR-570-5p, hsa-miR-5700, hsa-miR-5702, hsa-miR-5703, hsa-miR-576-3p, hsa-miR-577, hsa-miR-578, hsa-miR-583, hsa-miR-587, hsa-miR-589-5p,
hsa-miR-590-3p, hsa-miR-597-5p, hsa-miR-604, hsa-miR-605-5p, hsa-miR-6074, hsa-miR-608, hsa-miR-6083, hsa-miR-612, hsa-miR-6127, hsa-miR-6129, hsa-miR-6130, hsa-miR-6132, hsa-miR-6133, hsa-miR-622, hsa-miR-624-3p, hsa-miR-625-5p, hsa-miR-628-3p, hsa-miR-638, hsa-miR-641, hsa-miR-642a-5p, hsa-miR-643, hsa-miR-646, hsa-miR-6499-3p, hsa-miR-650, hsa-miR-6502-3p,
hsa-miR-6507-3p, hsa-miR-6509-3p, hsa-miR-6509-5p, hsa-miR-6511a-3p, hsa-miR-6511a-5p, hsa-miR-6511b-3p, hsa-miR-6513-5p, hsa-miR-6515-3p, hsa-miR-660-3p, hsa-miR-660-5p, hsa-miR-663a, hsa-miR-6722-3p, hsa-miR-6727-3p, hsa-miR-6731-5p, hsa-miR-6736-3p, hsa-miR-6749-3p, hsa-miR-675-3p, hsa-miR-6750-3p, hsa-miR-6751-5p, hsa-miR-6752-3p, hsa-miR-6752-5p, hsa-miR-6756-5p, hsa-miR-676-5p, hsa-miR-6760-5p, hsa-miR-6764-5p,
hsa-miR-6765-5p, hsa-miR-6766-5p, hsa-miR-6771-3p, hsa-miR-6778-5p, hsa-miR-6779-5p, hsa-miR-6780a-5p, hsa-miR-6780b-5p, hsa-miR-6784-3p, hsa-miR-6785-5p, hsa-miR-6788-5p, hsa-miR-6795-5p, hsa-miR-6797-5p, hsa-miR-6799-5p, hsa-miR-6801-3p, hsa-miR-6802-3p, hsa-miR-6803-5p, hsa-miR-6807-5p, hsa-miR-6808-5p, hsa-miR-6810-3p, hsa-miR-6825-5p, hsa-miR-6829-5p, hsa-miR-6832-3p, hsa-miR-6835-5p, hsa-miR-6836-5p, hsa-miR-6842-5p,
hsa-miR-6849-3p, hsa-miR-6856-3p, hsa-miR-6858-5p, hsa-miR-6862-3p, hsa-miR-6870-5p, hsa-miR-6880-5p, hsa-miR-6882-5p, hsa-miR-6883-5p, hsa-miR-6884-5p, hsa-miR-6887-5p, hsa-miR-6890-3p, hsa-miR-6892-3p, hsa-miR-6893-5p, hsa-miR-6894-5p, hsa-miR-6895-5p, hsa-miR-7-5p, hsa-miR-7106-5p, hsa-miR-7110-5p, hsa-miR-7111-5p, hsa-miR-7150, hsa-miR-7153-5p, hsa-miR-7154-3p, hsa-miR-7162-5p, hsa-miR-744-5p, hsa-miR-759,
hsa-miR-765, hsa-miR-766-3p, hsa-miR-766-5p, hsa-miR-7851-3p, hsa-miR-8071, hsa-miR-8076, hsa-miR-8084, hsa-miR-8085, hsa-miR-8087, hsa-miR-8485, hsa-miR-873-5p, hsa-miR-877-3p, hsa-miR-885-5p, hsa-miR-887-5p, hsa-miR-888-5p, hsa-miR-889-3p, hsa-miR-892b, hsa-miR-92a-1-5p, hsa-miR-92a-2-5p, hsa-miR-92a-3p, hsa-miR-93-3p, hsa-miR-93-5p, hsa-miR-934, hsa-miR-937-5p, hsa-miR-940,
hsa-miR-944, hsa-miR-98-5p
